Organism: Homo sapiens
Source: miEAA, GO Annotations indirect mature

microRNAs (589):
hsa-let-7a-5p, hsa-let-7b-5p, hsa-let-7c-3p, hsa-let-7c-5p, hsa-let-7d-5p, hsa-let-7e-5p, hsa-let-7f-5p, hsa-let-7g-5p, hsa-let-7i-5p, hsa-miR-1-3p, hsa-miR-101-3p, hsa-miR-103a-3p, hsa-miR-106a-5p, hsa-miR-106b-3p, hsa-miR-106b-5p, hsa-miR-107, hsa-miR-10b-5p, hsa-miR-1178-3p, hsa-miR-122-5p, hsa-miR-1224-3p, hsa-miR-1225-3p, hsa-miR-1227-3p, hsa-miR-1228-3p, hsa-miR-1228-5p, hsa-miR-1229-3p,
hsa-miR-1233-3p, hsa-miR-1233-5p, hsa-miR-124-3p, hsa-miR-1245a, hsa-miR-1247-3p, hsa-miR-1250-3p, hsa-miR-1252-3p, hsa-miR-125a-5p, hsa-miR-125b-2-3p, hsa-miR-125b-5p, hsa-miR-1260b, hsa-miR-1267, hsa-miR-1272, hsa-miR-1273h-5p, hsa-miR-1277-5p, hsa-miR-1285-3p, hsa-miR-1287-3p, hsa-miR-129-5p, hsa-miR-1295b-5p, hsa-miR-1296-3p, hsa-miR-1296-5p, hsa-miR-1303, hsa-miR-1304-3p, hsa-miR-1306-5p, hsa-miR-1307-3p,
hsa-miR-130a-3p, hsa-miR-130b-3p, hsa-miR-132-3p, hsa-miR-1321, hsa-miR-1323, hsa-miR-133a-3p, hsa-miR-133b, hsa-miR-139-5p, hsa-miR-140-3p, hsa-miR-142-3p, hsa-miR-143-5p, hsa-miR-146a-5p, hsa-miR-149-3p, hsa-miR-150-5p, hsa-miR-153-5p, hsa-miR-155-3p, hsa-miR-155-5p, hsa-miR-15a-5p, hsa-miR-15b-5p, hsa-miR-16-5p, hsa-miR-17-5p, hsa-miR-181b-5p, hsa-miR-1827, hsa-miR-184, hsa-miR-186-5p,
hsa-miR-188-3p, hsa-miR-18a-3p, hsa-miR-190a-3p, hsa-miR-191-5p, hsa-miR-1910-3p, hsa-miR-1912-3p, hsa-miR-1915-3p, hsa-miR-193a-3p, hsa-miR-193b-3p, hsa-miR-195-5p, hsa-miR-197-3p, hsa-miR-1976, hsa-miR-19a-3p, hsa-miR-19b-3p, hsa-miR-200c-3p, hsa-miR-202-3p, hsa-miR-202-5p, hsa-miR-204-5p, hsa-miR-20a-3p, hsa-miR-20a-5p, hsa-miR-20b-5p, hsa-miR-21-5p, hsa-miR-211-3p, hsa-miR-211-5p, hsa-miR-2115-3p,
hsa-miR-2116-3p, hsa-miR-212-5p, hsa-miR-217-5p, hsa-miR-218-5p, hsa-miR-219a-5p, hsa-miR-221-3p, hsa-miR-222-3p, hsa-miR-223-3p, hsa-miR-2276-5p, hsa-miR-2355-5p, hsa-miR-23b-3p, hsa-miR-2467-3p, hsa-miR-25-3p, hsa-miR-2681-5p, hsa-miR-26b-5p, hsa-miR-27a-5p, hsa-miR-27b-3p, hsa-miR-28-5p, hsa-miR-2909, hsa-miR-296-3p, hsa-miR-29a-3p, hsa-miR-29a-5p, hsa-miR-29c-3p, hsa-miR-301a-3p, hsa-miR-301b-3p,
hsa-miR-302a-3p, hsa-miR-302a-5p, hsa-miR-302b-3p, hsa-miR-302c-3p, hsa-miR-302c-5p, hsa-miR-302d-3p, hsa-miR-302e, hsa-miR-3065-5p, hsa-miR-30a-5p, hsa-miR-30b-3p, hsa-miR-30b-5p, hsa-miR-30c-1-3p, hsa-miR-30c-2-3p, hsa-miR-30c-5p, hsa-miR-30d-5p, hsa-miR-30e-5p, hsa-miR-31-5p, hsa-miR-3122, hsa-miR-3125, hsa-miR-3131, hsa-miR-3147, hsa-miR-3150b-3p, hsa-miR-3153, hsa-miR-3156-5p, hsa-miR-3157-5p,
hsa-miR-3158-3p, hsa-miR-3163, hsa-miR-3166, hsa-miR-3180-5p, hsa-miR-3183, hsa-miR-3185, hsa-miR-3189-3p, hsa-miR-3189-5p, hsa-miR-3191-5p, hsa-miR-3199, hsa-miR-320a-3p, hsa-miR-323a-5p, hsa-miR-324-3p, hsa-miR-324-5p, hsa-miR-326, hsa-miR-329-3p, hsa-miR-330-5p, hsa-miR-331-3p, hsa-miR-335-5p, hsa-miR-337-3p, hsa-miR-33b-3p, hsa-miR-340-5p, hsa-miR-342-3p, hsa-miR-342-5p, hsa-miR-345-3p,
hsa-miR-34a-5p, hsa-miR-34b-3p, hsa-miR-3529-3p, hsa-miR-3609, hsa-miR-361-5p, hsa-miR-3612, hsa-miR-3613-3p, hsa-miR-3614-5p, hsa-miR-362-3p, hsa-miR-362-5p, hsa-miR-363-3p, hsa-miR-363-5p, hsa-miR-3646, hsa-miR-365a-5p, hsa-miR-365b-5p, hsa-miR-3664-3p, hsa-miR-3664-5p, hsa-miR-3666, hsa-miR-367-5p, hsa-miR-3672, hsa-miR-3679-3p, hsa-miR-3685, hsa-miR-3689a-3p, hsa-miR-3689b-3p, hsa-miR-3689c,
hsa-miR-3690, hsa-miR-3692-3p, hsa-miR-3714, hsa-miR-371a-3p, hsa-miR-371a-5p, hsa-miR-371b-3p, hsa-miR-372-3p, hsa-miR-373-3p, hsa-miR-374a-3p, hsa-miR-375-3p, hsa-miR-376a-2-5p, hsa-miR-376a-3p, hsa-miR-377-5p, hsa-miR-378a-3p, hsa-miR-378a-5p, hsa-miR-378j, hsa-miR-383-3p, hsa-miR-383-5p, hsa-miR-384, hsa-miR-3909, hsa-miR-3910, hsa-miR-3913-5p, hsa-miR-3916, hsa-miR-3925-5p, hsa-miR-3927-3p,
hsa-miR-3929, hsa-miR-3944-5p, hsa-miR-411-5p, hsa-miR-424-5p, hsa-miR-4252, hsa-miR-4254, hsa-miR-4257, hsa-miR-4258, hsa-miR-4261, hsa-miR-4268, hsa-miR-4270, hsa-miR-4279, hsa-miR-4284, hsa-miR-4290, hsa-miR-4295, hsa-miR-4300, hsa-miR-4323, hsa-miR-4327, hsa-miR-4423-5p, hsa-miR-4425, hsa-miR-4433a-3p, hsa-miR-4433a-5p, hsa-miR-4433b-5p, hsa-miR-4436b-5p, hsa-miR-4438,
hsa-miR-4441, hsa-miR-4445-5p, hsa-miR-4446-3p, hsa-miR-4446-5p, hsa-miR-4457, hsa-miR-4458, hsa-miR-4477a, hsa-miR-4478, hsa-miR-4480, hsa-miR-4481, hsa-miR-4485-5p, hsa-miR-4492, hsa-miR-4498, hsa-miR-449c-3p, hsa-miR-4500, hsa-miR-4502, hsa-miR-4503, hsa-miR-4505, hsa-miR-450a-1-3p, hsa-miR-450b-3p, hsa-miR-4524a-3p, hsa-miR-4539, hsa-miR-454-3p, hsa-miR-455-3p, hsa-miR-4638-5p,
hsa-miR-4639-3p, hsa-miR-4640-5p, hsa-miR-4641, hsa-miR-4643, hsa-miR-4645-5p, hsa-miR-4646-3p, hsa-miR-4648, hsa-miR-4649-3p, hsa-miR-4651, hsa-miR-4654, hsa-miR-4659a-5p, hsa-miR-4659b-5p, hsa-miR-4662a-3p, hsa-miR-4664-5p, hsa-miR-4667-5p, hsa-miR-4668-3p, hsa-miR-4668-5p, hsa-miR-4673, hsa-miR-4676-5p, hsa-miR-4677-3p, hsa-miR-4679, hsa-miR-4690-3p, hsa-miR-4695-3p, hsa-miR-4695-5p, hsa-miR-4696,
hsa-miR-4699-5p, hsa-miR-4700-5p, hsa-miR-4705, hsa-miR-4709-3p, hsa-miR-4713-5p, hsa-miR-4715-3p, hsa-miR-4719, hsa-miR-4720-3p, hsa-miR-4722-3p, hsa-miR-4722-5p, hsa-miR-4723-3p, hsa-miR-4724-5p, hsa-miR-4726-3p, hsa-miR-4726-5p, hsa-miR-4727-3p, hsa-miR-4728-5p, hsa-miR-4731-5p, hsa-miR-4739, hsa-miR-4740-3p, hsa-miR-4745-5p, hsa-miR-4755-3p, hsa-miR-4755-5p, hsa-miR-4756-5p, hsa-miR-4764-3p, hsa-miR-4765,
hsa-miR-4768-3p, hsa-miR-4768-5p, hsa-miR-4769-3p, hsa-miR-4769-5p, hsa-miR-4772-3p, hsa-miR-4772-5p, hsa-miR-4773, hsa-miR-4775, hsa-miR-4779, hsa-miR-4782-3p, hsa-miR-4782-5p, hsa-miR-4784, hsa-miR-4786-3p, hsa-miR-4789-3p, hsa-miR-4793-5p, hsa-miR-4795-3p, hsa-miR-4796-3p, hsa-miR-4797-5p, hsa-miR-4804-5p, hsa-miR-483-5p, hsa-miR-484, hsa-miR-485-5p, hsa-miR-495-3p, hsa-miR-497-5p, hsa-miR-498-5p,
hsa-miR-5001-3p, hsa-miR-5001-5p, hsa-miR-5004-5p, hsa-miR-5006-3p, hsa-miR-500b-3p, hsa-miR-500b-5p, hsa-miR-501-3p, hsa-miR-501-5p, hsa-miR-5011-5p, hsa-miR-502-3p, hsa-miR-502-5p, hsa-miR-504-3p, hsa-miR-504-5p, hsa-miR-505-5p, hsa-miR-506-3p, hsa-miR-508-3p, hsa-miR-5088-5p, hsa-miR-5089-5p, hsa-miR-510-5p, hsa-miR-512-5p, hsa-miR-513b-5p, hsa-miR-515-3p, hsa-miR-5186, hsa-miR-518c-5p, hsa-miR-5197-3p,
hsa-miR-519a-3p, hsa-miR-519b-3p, hsa-miR-519c-3p, hsa-miR-519d-3p, hsa-miR-519e-3p, hsa-miR-520a-3p, hsa-miR-520a-5p, hsa-miR-520b-3p, hsa-miR-520c-3p, hsa-miR-520d-3p, hsa-miR-520e-3p, hsa-miR-524-5p, hsa-miR-525-5p, hsa-miR-526b-3p, hsa-miR-526b-5p, hsa-miR-532-3p, hsa-miR-539-5p, hsa-miR-541-3p, hsa-miR-545-5p, hsa-miR-548aa, hsa-miR-548ah-5p, hsa-miR-548ao-5p, hsa-miR-548ap-3p, hsa-miR-548as-3p, hsa-miR-548at-3p,
hsa-miR-548ax, hsa-miR-548ay-3p, hsa-miR-548c-3p, hsa-miR-548o-3p, hsa-miR-548p, hsa-miR-548t-3p, hsa-miR-551b-5p, hsa-miR-552-5p, hsa-miR-5571-5p, hsa-miR-5580-3p, hsa-miR-5582-3p, hsa-miR-5582-5p, hsa-miR-5585-5p, hsa-miR-5586-3p, hsa-miR-5591-3p, hsa-miR-5591-5p, hsa-miR-5683, hsa-miR-5685, hsa-miR-5688, hsa-miR-5690, hsa-miR-5692b, hsa-miR-5692c, hsa-miR-5693, hsa-miR-570-3p, hsa-miR-5706,
hsa-miR-575, hsa-miR-576-3p, hsa-miR-578, hsa-miR-5787, hsa-miR-580-3p, hsa-miR-590-3p, hsa-miR-595, hsa-miR-608, hsa-miR-6080, hsa-miR-6083, hsa-miR-6086, hsa-miR-6090, hsa-miR-611, hsa-miR-6134, hsa-miR-615-3p, hsa-miR-616-3p, hsa-miR-619-5p, hsa-miR-621, hsa-miR-622, hsa-miR-623, hsa-miR-627-3p, hsa-miR-627-5p, hsa-miR-637, hsa-miR-638, hsa-miR-6499-3p,
hsa-miR-650, hsa-miR-6500-3p, hsa-miR-6501-5p, hsa-miR-6504-3p, hsa-miR-6509-3p, hsa-miR-6511a-5p, hsa-miR-6513-5p, hsa-miR-6514-5p, hsa-miR-6516-5p, hsa-miR-654-5p, hsa-miR-655-5p, hsa-miR-660-3p, hsa-miR-660-5p, hsa-miR-665, hsa-miR-6715a-3p, hsa-miR-6715b-3p, hsa-miR-6726-5p, hsa-miR-6727-3p, hsa-miR-6728-5p, hsa-miR-6733-5p, hsa-miR-6736-3p, hsa-miR-6737-5p, hsa-miR-6739-5p, hsa-miR-6741-3p, hsa-miR-6745,
hsa-miR-6747-3p, hsa-miR-6747-5p, hsa-miR-6754-5p, hsa-miR-6756-5p, hsa-miR-6757-3p, hsa-miR-6758-5p, hsa-miR-6764-3p, hsa-miR-6764-5p, hsa-miR-6766-3p, hsa-miR-6766-5p, hsa-miR-6769b-3p, hsa-miR-6778-3p, hsa-miR-6778-5p, hsa-miR-6779-3p, hsa-miR-6779-5p, hsa-miR-6780a-5p, hsa-miR-6785-5p, hsa-miR-6787-3p, hsa-miR-6788-5p, hsa-miR-6791-3p, hsa-miR-6792-5p, hsa-miR-6794-3p, hsa-miR-6799-5p, hsa-miR-6800-5p, hsa-miR-6802-5p,
hsa-miR-6804-5p, hsa-miR-6807-3p, hsa-miR-6807-5p, hsa-miR-6808-5p, hsa-miR-6812-5p, hsa-miR-6817-3p, hsa-miR-6817-5p, hsa-miR-6819-5p, hsa-miR-6824-3p, hsa-miR-6825-5p, hsa-miR-6827-5p, hsa-miR-6829-3p, hsa-miR-6831-5p, hsa-miR-6832-3p, hsa-miR-6832-5p, hsa-miR-6836-3p, hsa-miR-6838-5p, hsa-miR-6839-5p, hsa-miR-6840-3p, hsa-miR-6847-5p, hsa-miR-6849-3p, hsa-miR-6852-3p, hsa-miR-6854-5p, hsa-miR-6856-3p, hsa-miR-6856-5p,
hsa-miR-6858-3p, hsa-miR-6859-5p, hsa-miR-6864-3p, hsa-miR-6865-3p, hsa-miR-6870-3p, hsa-miR-6872-3p, hsa-miR-6877-5p, hsa-miR-6881-3p, hsa-miR-6883-5p, hsa-miR-6884-5p, hsa-miR-6887-3p, hsa-miR-6890-3p, hsa-miR-6893-5p, hsa-miR-6894-5p, hsa-miR-7-1-3p, hsa-miR-7-2-3p, hsa-miR-708-3p, hsa-miR-7106-5p, hsa-miR-7108-3p, hsa-miR-7111-3p, hsa-miR-7151-3p, hsa-miR-7154-3p, hsa-miR-7155-5p, hsa-miR-7158-3p, hsa-miR-7160-5p,
hsa-miR-7162-3p, hsa-miR-744-3p, hsa-miR-744-5p, hsa-miR-759, hsa-miR-762, hsa-miR-765, hsa-miR-766-5p, hsa-miR-767-5p, hsa-miR-769-3p, hsa-miR-769-5p, hsa-miR-7706, hsa-miR-7843-3p, hsa-miR-7854-3p, hsa-miR-7976, hsa-miR-7977, hsa-miR-8052, hsa-miR-8055, hsa-miR-8064, hsa-miR-8071, hsa-miR-8079, hsa-miR-8081, hsa-miR-8086, hsa-miR-8089, hsa-miR-8485, hsa-miR-875-3p,
hsa-miR-877-3p, hsa-miR-877-5p, hsa-miR-885-5p, hsa-miR-887-5p, hsa-miR-888-5p, hsa-miR-892b, hsa-miR-920, hsa-miR-92a-3p, hsa-miR-93-5p, hsa-miR-937-5p, hsa-miR-940, hsa-miR-944, hsa-miR-96-3p, hsa-miR-98-5p

microRNA set: Cajal body (GO:0015030)
